Set: Keratoconjunctivitis, Vernal
Species: Homo sapiens
Database: Harmonizome dataset DisGeNET Gene-Disease Associations
Link: https://www.disgenet.org/browser/0/1/0/C0022577
Set type: disease
Association: gene-disease associations curated from genetic association studies
Measurement: genetic association by data aggregation from genome-wide association and other genetic association studies

Genes (39):
TSLP SMN2 TLR9 F2RL1 NGF TIMP2 CSF2 TNFSF4 CCL11 GYPC IL10 TNFRSF4 PLAU TLR2 MUC5AC IL4 HMGB1 SMN1 NR1I2 PRAP1 SMAD2 IFNA2 MMP9 PLG TIMP1
IFNG IL13 SERPINE1 RNASE3 TLR4 SLC52A1 CHIA IL5 VEGFA THY1 CCL24 TGFB1 CCL26 CCL20
